# G-protein activation

Organism: Homo sapiens
Source: Harmonizome dataset Reactome Pathways 2024
Set type: pathway
Association: protein-pathway associations from curated pathways
Measurement: association by literature curation

Genes (24):
- GNG13 (G protein subunit gamma 13)
- GNB4 (G protein subunit beta 4)
- OPRM1 (opioid receptor mu 1)
- GNG10 (G protein subunit gamma 10)
- GNB1 (G protein subunit beta 1)
- GNGT2 (G protein subunit gamma transducin 2)
- GNB5 (G protein subunit beta 5)
- GNA11 (G protein subunit alpha 11)
- GNG4 (G protein subunit gamma 4)
- GNG11 (G protein subunit gamma 11)
- GNG5 (G protein subunit gamma 5)
- GNG8 (G protein subunit gamma 8)
- GNGT1 (G protein subunit gamma transducin 1)
- GNA15 (G protein subunit alpha 15)
- GNB3 (G protein subunit beta 3)
- GNAQ (G protein subunit alpha q)
- GNA14 (G protein subunit alpha 14)
- GNG3 (G protein subunit gamma 3)
- PDYN (prodynorphin)
- GNG7 (G protein subunit gamma 7)
- GNB2 (G protein subunit beta 2)
- GNG12 (G protein subunit gamma 12)
- GNG2 (G protein subunit gamma 2)
- POMC (proopiomelanocortin)

Link: https://reactome.org/PathwayBrowser/#/R-HSA-202040
